nucleoside diphosphate kinase activity
Xenopus laevis, Gene Ontology annotations

Catalysis of the reaction: ATP + nucleoside diphosphate = ADP + nucleoside triphosphate.

Identifier: GO:0004550
Synonyms: nucleoside-diphosphate kinase activity
Parent terms: is a phosphotransferase activity, phosphate group as acceptor; is a nucleobase-containing compound kinase activity
Aspect: molecular function
Evidence codes: IEA electronic annotation; ISS sequence or structural similarity

Genes annotated directly (4):
- ak8.L (adenylate kinase 8 L homeolog): enables, IEA; ISS
- cmpk1.S (cytidine monophosphate (UMP-CMP) kinase 1, cytosolic S homeolog): enables, IEA; ISS
- nme3.L (NME/NM23 nucleoside diphosphate kinase 3 L homeolog): enables, IEA; ISS; ISS (has input dTDP(3-); has output dTTP(4-))
- nme3.S (NME/NM23 nucleoside diphosphate kinase 3 S homeolog): enables, IEA; ISS; ISS (has input dTDP(3-); has output dTTP(4-))

Genes annotated directly: enables, IEA (14):
- ak1.L (adenylate kinase 1 L homeolog)
- ak1.S (adenylate kinase 1 S homeolog)
- ak5.S (adenylate kinase 5 S homeolog)
- cmpk1.L (cytidine monophosphate (UMP-CMP) kinase 1, cytosolic L homeolog)
- nme2.L (NME/NM23 nucleoside diphosphate kinase 2 L homeolog)
- nme2.S (NME/NM23 nucleoside diphosphate kinase 2 S homeolog)
- nme4.L (NME/NM23 nucleoside diphosphate kinase 4 L homeolog)
- nme4.S (NME/NM23 nucleoside diphosphate kinase 4 S homeolog)
- nme5.L (NME/NM23 family member 5 L homeolog)
- nme6.L (NME/NM23 nucleoside diphosphate kinase 6 L homeolog)
- nme6.S (NME/NM23 nucleoside diphosphate kinase 6 S homeolog)
- nme7.L (NME/NM23 family member 7 L homeolog)
- nme7.S (NME/NM23 family member 7 S homeolog)
- nme9.L (NME/NM23 family member 9 L homeolog)
